abnormal forebrain morphology
Mus musculus (genes given as human orthologs), Harmonizome dataset MPO Gene-Phenotype Associations

any structural anomaly of the anterior of the three primary divisions of the developing chordate brain or the corresponding part of the adult brain (in vertebrates, includes especially the cerebral hemispheres, the thalamus, and the hypothalamus and especially in higher vertebrates is the main control center for sensory and associative information processing, visceral functions, and voluntary motor functions) (Mammalian Phenotype Ontology, MP_0000783)

Link: http://www.informatics.jax.org/searches/Phat.cgi?id=MP:0000783
Set type: phenotype
Association: gene-phenotype associations from phenotyping studies of knockout mice
Measurement: association by various assays depending on phenotype

Genes (704):
ABCB1, ABI2, ABL2, ACHE, ADAM10, ADCY1, ADCY3, ADGRA2, ADGRG1, ADH7, AGA, AGO2, AGT, AGTPBP1, AGTR1, AGTR2, AK7, AK8, AKAP13, AKT3, ALX1, AMBRA1, ANK2, ANXA1, AP3B1,
AP3M2, AP4E1, APAF1, APC, APC2, APH1A, APOE, APP, ARFGEF2, ARHGAP33, ARHGAP35, ARHGAP5, ARID1A, ARL4D, ARL6, ARNT, ARNT2, ARPC3, ARSG, ARX, ASCL1, ASPA, ASPM, ATAT1, ATCAY,
ATG5, ATP1A2, ATP1A3, ATP1B2, ATP2B2, ATP7A, ATP7B, ATR, ATRN, ATXN1L, AVP, AXIN1, B2M, B4GALT1, B4GALT2, B9D1, BAD, BAG6, BASP1, BBIP1, BBS1, BBS2, BBS4, BCAN, BCL2L11,
BCOR, BDNF, BHLHE22, BID, BMP4, BRAF, BRD7, C1QA, CABLES1, CACNA1C, CACNA2D2, CACNB4, CACNG2, CACNG8, CADM1, CANX, CASP3, CASP6, CASP9, CAV1, CCDC88A, CCKAR, CCNF, CD247, CD40LG,
CD81, CDK4, CDK5, CDK5R1, CDK5RAP2, CDKN1B, CDKN2C, CDON, CELSR2, CELSR3, CENPA, CERS2, CERS6, CFL1, CGA, CHD7, CHL1, CHN1, CHN2, CHRM1, CHRNA7, CHRNB2, CIT, CKB, CLCN2,
CLCN3, CLCN7, CLIP2, CLN3, CLOCK, CLSTN3, CNBP, CNGA2, CNGA3, CNR1, CNTN6, CNTNAP2, COL18A1, COL2A1, COL4A1, COMMD3-BMI1, CPAP, CPEB3, CPLX2, CR1L, CREBBP, CRIPTO, CRMP1, CRTAC1, CSF1,
CSHL1, CSK, CSNK2A1, CSPG4, CST3, CTBP2, CTNNA2, CTNNB1, CTNNBIP1, CTNND1, CUX2, CXCR4, CYCS, CYP11B2, DAB1, DCC, DCLK1, DCX, DDR2, DFFA, DGCR8, DGKB, DHCR7, DISC1, DISP1,
DKK1, DLC1, DLG3, DLG4, DLG5, DLGAP3, DLX2, DLX5, DMD, DMRT3, DMRTA2, DNAAF2, DNAH5, DOCK3, DPCD, DPYSL4, DRAXIN, DRD1, DRD2, DSCAM, DUOX2, DUSP3, DYNC2LI1, DYRK1A, E2F5,
EBF1, EBF2, EBF3, EFHC1, EFNA2, EFNA3, EFNB1, EGFR, EGR1, EHMT1, EIF4EBP2, EIF4H, ELP1, EMX1, EMX2, ENAH, ENPP2, EPG5, EPHA4, EPM2A, ERBB3, ERF, ESR1, ESR2, F3,
FABP7, FARP2, FBXO45, FES, FEZF1, FEZF2, FGF10, FGF2, FGF8, FGFR2, FGFRL1, FKBP8, FKRP, FMR1, FOLR1, FOXB1, FOXC1, FOXD1, FOXG1, FOXJ1, FRS2, FSHR, FUS, FUZ, FYN,
FZD3, FZD9, GABBR2, GABRA5, GAD1, GAL, GALC, GAP43, GBA1, GBX2, GCLM, GDF7, GDI1, GFAP, GHR, GHRH, GHRHR, GIT2, GLI3, GM2A, GNB1, GNG2, GNPAT, GPR37, GPR6,
GRIA2, GRIN2B, GSX1, GSX2, GUCY2D, HAND1, HAP1, HCN4, HDAC2, HES1, HESX1, HHAT, HHEX, HIPK2, HIRA, HMX2, HMX3, HPCA, HSD11B1, HSD17B2, HSD17B7, HSF1, HSF2, HSPA5, HSPG2,
HTRA2, HTT, HYDIN, HYOU1, ID2, ID4, IFT172, IFT88, IGF1, IGF2BP1, IL6, IL6ST, INPP4A, INSM1, INTU, IREB2, IRS2, ISL1, ISLR2, ITGA5, ITGA6, ITSN1, JAM3, JUN, KALRN,
KAT2A, KAT6B, KCNA1, KCNJ6, KCNQ3, KDM6A, KIF14, KIF1B, KIF20B, KIF2A, KIRREL3, KISS1R, KIT, KL, KLF7, KLK8, L1CAM, LAMC1, LATS1, LBR, LDLR, LEF1, LEP, LGI1, LHX1,
LHX2, LHX3, LHX4, LHX5, LHX6, LHX8, LIAS, LIG4, LILRB3, LIMK1, LLGL1, LMNB1, LMNB2, LMO4, LMX1A, LMX1B, LRP2, LRP6, LRP8, LRRK2, LRRTM1, LRRTM4, LYNX1, LYST, MAN2B1,
MAN2C1, MANBA, MAOA, MAP1B, MAP2, MAP3K12, MAPK8IP3, MAPT, MARCHF7, MARCKS, MARCKSL1, MARK2, MBD1, MBD5, MBOAT7, MCPH1, MDK, MDM4, MECOM, MECP2, MED1, MEN1, MID1, MKKS, MKS1,
MLST8, MSI1, MSX1, MT3, MTOR, MYCBP2, MYCN, MYH10, NAGLU, NAPA, NBEA, NCAM1, NCAM2, NCOA6, NCOR1, NCOR2, NDE1, NDEL1, NDN, NDST1, NDUFS4, NEK1, NEUROD1, NEUROG2, NFIA,
NFIB, NFIX, NIPBL, NKX2-1, NME7, NMNAT2, NODAL, NOG, NOS2, NOS3, NPAS3, NPC1, NPM1, NPY1R, NPY2R, NR2E1, NR2F1, NR4A2, NR4A3, NR5A1, NRDC, NRP1, NRP2, NSDHL, NTN1,
NTRK2, NUMB, OCLN, OLIG3, OMP, OPA1, OPHN1, OPN4, OR10A4, OR51E2, OR8A1, OTC, OTP, OTX1, OTX2, OVOL2, PAFAH1B1, PAH, PAK1IP1, PARD3, PATZ1, PAX2, PAX3, PAX6, PAX8,
PCDH10, PCMT1, PCSK6, PDE11A, PDPK1, PEG3, PEX11B, PEX13, PEX2, PEX5, PEX7, PFDN1, PFDN5, PFN2, PGAP1, PHGDH, PIGN, PINK1, PITX1, PITX2, PITX3, PKD1, PLAUR, PLCB1, PLXNA2,
PLXNA3, PLXNA4, PLXNB2, POLB, POMGNT1, POMK, POU1F1, POU3F1, POU3F2, POU3F3, POU4F1, PPARD, PPARGC1A, PPP1R9B, PPP3CA, PPT1, PRDM8, PRKAB1, PRKN, PRL, PRNP, PROK2, PROKR2, PROP1, PROS1,
PRX, PSAP, PSEN1, PTBP2, PTCH1, PTEN, PTPN6, PTPN9, PTPRA, PTPRS, PURA, QKI, RAD9B, RAX, RB1, RDH10, RELN, RERE, REST, RFX4, RGS2, RIMS1, RND3, ROBO1, ROBO2,
ROBO4, RORA, RPGRIP1L, RPL38, RPS7, RTP1, RXRG, RYBP, S1PR1, SALL1, SCG5, SCRIB, SCUBE1, SDCCAG8, SEMA3A, SEMA3F, SEMA6A, SEMA6B, SEMA7A, SERP1, SETD2, SH2D3C, SHANK1, SHANK3, SHH,
SHISA2, SIM1, SIX1, SIX3, SIX6, SKI, SLC12A6, SLC17A5, SLC17A6, SLC1A2, SLC25A12, SLC2A8, SLC30A3, SLC40A1, SLC6A3, SLC6A4, SLITRK5, SLX4, SMAD2, SMAD5, SMARCA1, SMARCAL1, SMARCC1, SMPD1, SMPD3,
SNAP25, SOCS7, SOD2, SOX1, SOX10, SOX11, SOX2, SOX3, SP4, SPAG6, SPEF2, SPP1, SPTAN1, SPTBN4, SS18L1, SSBP3, ST8SIA2, STAM, STAMBP, STEEP1, STON2, STXBP3, SUFU, SUZ12, SYN1,
SYNGAP1, SYNPO, SYTL4, TAL2, TBR1, TBX19, TCF7L1, TCF7L2, TCOF1, TCTN1, TDG, TDO2, TENM2, TERT, TFAP2A, TFAP2E, TGIF1, THRA, THRB, TIAM1, TLE5, TLR3, TMEM67, TNF, TNR,
TOP2B, TOR1A, TP53BP2, TP73, TPH2, TPST2, TPX2, TRH, TRIB2, TRIM71, TRIO, TRPC2, TSHR, TSHZ1, TSKU, TTC21B, TTL, TUB, TUBA1A, TUBB2B, TUBB3, TULP3, UBB, UBE3A, UBE3B,
UCHL5, UCP2, ULK4, USP14, USP18, VAC14, VANGL2, VAX1, VEGFA, VPS13A, WASF1, WDR47, WNT1, WNT4, WWOX, XPNPEP1, XRCC2, XRCC4, XRCC6, YWHAE, ZBTB18, ZBTB20, ZDHHC13, ZDHHC17, ZEB1,
ZIC2, ZIC3, ZIC5, ZNF423
